Gene list: midbody
Species: Homo sapiens
Database: Harmonizome dataset GeneRIF Biological Term Annotations
Description: A thin cytoplasmic bridge formed between daughter cells at the end of cytokinesis. The midbody forms where the contractile ring constricts, and may persist for some time before finally breaking to complete cytokinesis. (Gene Ontology, GO_0030496)
Set type: biological term
Association: gene-biological term associations from literature-supported statements describing functions of genes
Measurement: association by literature curation

Genes (52):
BIRC6, TRAF6, CDH1, TACC1, PKN2, MAP2K2, ROCK2, IST1, SEPTIN9, KIF23, BARD1, CHEK2, CIT, KIF13A, TSG101, BRCA2, RIC8A, ECT2, KIF14, CDK1, RACGAP1, MYL2, NAT10, ZFYVE26, PRKAA1,
FLNA, PLK1, WNT5A, INCENP, AURKB, PITPNM1, RAB11FIP3, PIK3C3, NUDC, MAPK1, DLG1, MITD1, CBFB, VPS4A, SEPTIN12, IKBKG, SPART, HDAC6, PDCD6IP, ARF6, C6orf89, ZFYVE19, CEP57, TTC28, EFHC1,
AURKC, CEP55
